Organism: Mus musculus
Source: Enrichr library MGI Mammalian Phenotype 2017
Set type: genes associated with a phenotype

Genes (23):
Runx1, Tnfrsf1a, Nfkbia, Ighm, Ccr6, Gcsam, Tnfsf11, Tnf, Cbfb, Nkx2-3, Bcl3, Sppl2a, Gfra1, Sash3, Rigi, Itga4, Nfkb1, Tnfrsf11a, Cacnb4, Relb, Tox, Cxcl13, Ctnnb1

Set: MP:0008133 decreased Peyer's patch number
